# ofloxacin

Organism: Homo sapiens
Source: DrugCentral

Targets (4):
- CHRM1 (cholinergic receptor muscarinic 1): pIC50 4.41; gpcr
- GABRA2 (gamma-aminobutyric acid type A receptor subunit alpha2): pIC50 4.23; ion channel
- HRH3 (histamine receptor H3): pIC50 4.55; gpcr
- SLC6A4 (solute carrier family 6 member 4): pIC50 4.54; transporter
